Gene list: DUSP11
Species: Homo sapiens
Database: Harmonizome dataset DEPOD Substrates of Phosphatases
Description: dual specificity phosphatase 11 (RNA/RNP complex 1-interacting). The protein encoded by this gene is a member of the dual specificity protein phosphatase subfamily. These phosphatases inactivate their target kinases by dephosphorylating both the phosphoserine/threonine and phosphotyrosine residues. They negatively regulate members of the mitogen-activated protein (MAP) kinase superfamily (MAPK/ERK, SAPK/JNK, p38), which is associated with cellular proliferation and differentiation. Different members of the family of dual specificity phosphatases show distinct substrate specificities for various MAP kinases, different tissue distribution and subcellular localization, and different modes of inducibility of their expression by extracellular stimuli. This gene product is localized to the nucleus and binds directly to RNA and splicing factors, and thus it is suggested to participate in nuclear mRNA metabolism. [provided by RefSeq, Sep 2008] (NCBI Entrez Gene Database, 8446)
Link: http://www.koehn.embl.de/depod/showp.php?gene=DUSP11
Set type: phosphatase
Association: substrate-phosphatase associations from curation of literature and protein informatics databases
Measurement: association by data aggregation

Genes (1):
MBP
